# import into nucleus

Organism: Homo sapiens
Source: miEAA, miRPathDB GO Biological process mature

microRNAs (29):
hsa-let-7b-5p, hsa-miR-125a-5p, hsa-miR-125b-5p, hsa-miR-126-3p, hsa-miR-132-3p, hsa-miR-133b, hsa-miR-143-3p, hsa-miR-155-5p, hsa-miR-15b-5p, hsa-miR-16-5p, hsa-miR-181a-5p, hsa-miR-181b-5p, hsa-miR-193b-3p, hsa-miR-200a-3p, hsa-miR-205-5p, hsa-miR-23a-3p, hsa-miR-27a-3p, hsa-miR-29b-1-5p, hsa-miR-30a-5p, hsa-miR-323a-3p, hsa-miR-324-5p, hsa-miR-378a-3p, hsa-miR-451a, hsa-miR-495-3p, hsa-miR-615-3p,
hsa-miR-668-3p, hsa-miR-6826-5p, hsa-miR-708-5p, hsa-miR-92a-3p
